# regulation of DNA replication

Organism: Sus scrofa
Source: Gene Ontology annotations
Aspect: biological process
Evidence codes: IBA biological aspect of ancestor; IEA electronic annotation; ISS sequence or structural similarity

Any process that modulates the frequency, rate or extent of DNA replication.

Genes annotated directly (3):
- INO80E (INO80 complex subunit E): involved in, IBA; IEA
- OBI1 (ORC ubiquitin ligase 1): involved in, IEA; IBA
- USP37 (ubiquitin specific peptidase 37): involved in, IEA; ISS

Genes annotated directly: involved in, IEA (28):
- DSCC1 (DNA replication and sister chromatid cohesion 1)
- ESCO1 (establishment of sister chromatid cohesion N-acetyltransferase 1)
- INO80D (INO80 complex subunit D)
- EHMT2 (euchromatic histone lysine methyltransferase 2)
- UCHL5 (ubiquitin C-terminal hydrolase L5)
- ACTL6A (actin like 6A)
- INO80B (INO80 complex subunit B)
- ZBTB38 (zinc finger and BTB domain containing 38)
- ORC5 (origin recognition complex subunit 5)
- SMARCA5 (SWI/SNF related, matrix associated, actin dependent regulator of chromatin, subfamily a, member 5)
- CHRAC1 (chromatin accessibility complex subunit 1)
- TFPT (TCF3 fusion partner)
- A0A8W4F847
- POLE3 (DNA polymerase epsilon 3, accessory subunit)
- MCIDAS (multiciliate differentiation and DNA synthesis associated cell cycle protein)
- INO80C (INO80 complex subunit C)
- JADE1 (jade family PHD finger 1)
- MEAF6 (MYST/Esa1 associated factor 6)
- JADE3 (jade family PHD finger 3)
- ING5 (inhibitor of growth family member 5)
- ACTR5 (actin related protein 5)
- NFRKB (nuclear factor related to kappaB binding protein)
- FBXO5 (F-box protein 5)
- GMNN (geminin DNA replication inhibitor)
- SMC3 (structural maintenance of chromosomes 3)
- ORC3 (origin recognition complex subunit 3)
- PCNA (proliferating cell nuclear antigen)
- INO80 (INO80 complex ATPase subunit)

Further genes annotated to more specific terms (37):
A0A287B846, AGER, AICDA, ATAD5, ATR, ATRX, BAZ1A, BRPF3, CDC7, CDT1, CTC1, DACH1, DBF4, DBF4B, DHX9, DNA2, E2F7, E2F8, ENDOG, ENPP7, EREG, GMNC, GTPBP4, INS, LIG3,
LOC102159861, METTL4, NUGGC, SSBP1, STN1, TERF1, TICRR, TIMELESS, TIPIN, TSPYL2, WAPL, WRNIP1

Identifier: GO:0006275
Parent terms: is a regulation of DNA metabolic process
Regulates: regulates DNA replication
Child terms with annotated genes: negative regulation of DNA replication (13); positive regulation of DNA replication (22); regulation of DNA-templated DNA replication (25)
